Organism: Homo sapiens
Source: miEAA, GO Annotations indirect mature

microRNAs (200):
hsa-miR-6726-5p, hsa-miR-1200, hsa-miR-181a-5p, hsa-miR-3667-3p, hsa-miR-5001-5p, hsa-miR-3184-5p, hsa-miR-4781-5p, hsa-miR-1976, hsa-miR-29c-3p, hsa-miR-21-3p, hsa-miR-7106-5p, hsa-miR-509-3p, hsa-miR-1537-5p, hsa-miR-203a-3p, hsa-miR-4292, hsa-miR-585-3p, hsa-miR-200c-3p, hsa-miR-4493, hsa-miR-4467, hsa-miR-6870-5p, hsa-miR-20a-3p, hsa-miR-744-5p, hsa-miR-4707-3p, hsa-miR-195-5p, hsa-miR-19b-3p,
hsa-miR-122b-3p, hsa-miR-6860, hsa-miR-375-3p, hsa-miR-4711-5p, hsa-let-7b-5p, hsa-miR-4776-3p, hsa-miR-4695-5p, hsa-miR-4714-5p, hsa-miR-4635, hsa-let-7a-5p, hsa-miR-6865-5p, hsa-miR-4799-3p, hsa-miR-204-5p, hsa-miR-1233-5p, hsa-miR-8485, hsa-miR-5011-5p, hsa-miR-17-3p, hsa-miR-29a-3p, hsa-miR-6883-3p, hsa-miR-920, hsa-miR-29b-3p, hsa-miR-133a-3p, hsa-miR-3173-3p, hsa-miR-216a-5p, hsa-miR-224-5p,
hsa-miR-4279, hsa-miR-6770-3p, hsa-miR-4745-5p, hsa-miR-6864-5p, hsa-miR-331-3p, hsa-miR-1278, hsa-miR-509-3-5p, hsa-miR-1908-3p, hsa-miR-6747-3p, hsa-miR-190a-3p, hsa-miR-3187-5p, hsa-miR-124-3p, hsa-miR-329-3p, hsa-miR-485-3p, hsa-miR-514a-5p, hsa-miR-6891-5p, hsa-miR-16-5p, hsa-miR-6802-5p, hsa-miR-4999-5p, hsa-miR-6734-3p, hsa-miR-128-3p, hsa-miR-107, hsa-miR-7111-5p, hsa-miR-605-3p, hsa-miR-4324,
hsa-miR-137-3p, hsa-miR-4701-5p, hsa-miR-484, hsa-miR-6829-3p, hsa-miR-185-5p, hsa-miR-125b-5p, hsa-miR-206, hsa-miR-338-3p, hsa-miR-4720-5p, hsa-miR-125a-5p, hsa-miR-106b-5p, hsa-miR-6825-5p, hsa-miR-3978, hsa-miR-4498, hsa-miR-6791-5p, hsa-miR-1207-3p, hsa-miR-4723-5p, hsa-miR-143-3p, hsa-miR-5196-3p, hsa-miR-6827-5p, hsa-miR-151a-3p, hsa-miR-378g, hsa-miR-126-3p, hsa-miR-3622b-5p, hsa-miR-4758-5p,
hsa-miR-654-5p, hsa-miR-384, hsa-miR-455-3p, hsa-miR-3621, hsa-miR-198, hsa-miR-4418, hsa-miR-4511, hsa-miR-660-3p, hsa-miR-26a-5p, hsa-miR-6778-5p, hsa-miR-608, hsa-miR-330-3p, hsa-miR-21-5p, hsa-miR-326, hsa-miR-548b-3p, hsa-miR-181d-5p, hsa-miR-148a-3p, hsa-miR-133b, hsa-miR-6815-5p, hsa-miR-4508, hsa-miR-335-5p, hsa-miR-8083, hsa-miR-6090, hsa-miR-6126, hsa-miR-93-3p,
hsa-miR-26b-5p, hsa-miR-4793-5p, hsa-miR-218-5p, hsa-miR-185-3p, hsa-miR-4300, hsa-miR-4439, hsa-miR-1285-3p, hsa-miR-762, hsa-miR-186-5p, hsa-miR-1268a, hsa-miR-5008-5p, hsa-miR-2861, hsa-miR-320a-3p, hsa-miR-18a-5p, hsa-miR-7108-3p, hsa-miR-1908-5p, hsa-miR-30c-5p, hsa-miR-509-5p, hsa-miR-4718, hsa-miR-152-3p, hsa-miR-338-5p, hsa-miR-362-3p, hsa-miR-4481, hsa-miR-4722-3p, hsa-miR-943,
hsa-miR-423-5p, hsa-miR-299-5p, hsa-miR-6787-5p, hsa-miR-6727-3p, hsa-miR-615-3p, hsa-miR-765, hsa-miR-5591-5p, hsa-miR-3914, hsa-miR-192-3p, hsa-miR-345-5p, hsa-miR-6134, hsa-miR-5189-5p, hsa-miR-589-3p, hsa-miR-4779, hsa-miR-7854-3p, hsa-miR-9-5p, hsa-miR-1277-5p, hsa-miR-410-3p, hsa-miR-1238-5p, hsa-miR-8073, hsa-miR-4486, hsa-miR-583, hsa-miR-4492, hsa-miR-342-3p, hsa-miR-541-3p,
hsa-miR-149-5p, hsa-miR-3136-5p, hsa-miR-617, hsa-miR-544b, hsa-miR-7112-3p, hsa-miR-625-5p, hsa-miR-3664-5p, hsa-miR-4632-3p, hsa-miR-223-3p, hsa-miR-663a, hsa-miR-5588-5p, hsa-miR-6752-3p, hsa-miR-612, hsa-miR-155-5p, hsa-miR-1-3p, hsa-miR-6789-3p, hsa-miR-1199-3p, hsa-miR-221-5p, hsa-miR-5698, hsa-miR-30a-5p, hsa-miR-6791-3p, hsa-miR-139-5p, hsa-miR-1268b, hsa-miR-6786-5p, hsa-miR-330-5p

microRNA set: positive regulation of actin cytoskeleton reorganization (GO:2000251)
